Organism: Xenopus tropicalis
Source: Gene Ontology annotations
Aspect: molecular function
Evidence codes: IBA biological aspect of ancestor

Genes annotated directly: enables, IBA (4):
dcun1d1, dcun1d2, dcun1d3, dcun1d5

Further genes annotated to more specific terms (60):
amfr, ascc2, aup1, bub3, cbx4, cks1b, cuedc1, cuedc2, dnaaf10, faap20, faf1, faf2, fbxw7, gga1, gga3, hgs, LOC100496047, LOC101734255, LOC105947157, n4bp1, n4bp2, nbr1, nploc4, nsfl1c, otub1,
otub2, plaa, rad23b, rae1, rbck1, rnf111, rnf168, rnf31, rnf8, simc1, smarcad1, sprtn, stam, stam2, tab2, tab3, tdg, tollip, tom1, tom1l1, tom1l2, tsg101, ubap1, ubap1l, ubr5,
ubxn11, ubxn2a, ubxn2b, ubxn7, usp16, usp25, uspl1, vps28, vps36, wdr48

GO term: ubiquitin-like protein binding
Binding to a small conjugating protein such as ubiquitin or a ubiquitin-like protein.
Identifier: GO:0032182
Synonyms: small conjugating protein binding
Parent terms: is a protein binding
Child terms with annotated genes: SUMO binding (6); ubiquitin binding (54)
